P granule organization
Gallus gallus, Gene Ontology annotations

A process that is carried out at the cellular level which results in the assembly, arrangement of constituent parts, or disassembly of polar granules, cytoplasmic, non-membranous RNA/protein complex aggregates in the primordial germ cells of many higher eukaryotes.

Identifier: GO:0030719
Synonyms: polar granule organisation; polar granule organization and biogenesis
Parent terms: is a organelle organization; part of germ plasm assembly
Aspect: biological process
Evidence codes: IBA biological aspect of ancestor; IEA electronic annotation

Genes annotated directly (2):
- PLD6 (phospholipase D family member 6): involved in, IEA
- TDRD5 (tudor domain containing 5): involved in, IEA

Genes annotated directly: involved in, IBA (4):
- TDRD7 (tudor domain containing 7)
- TDRD1 (tudor domain containing 1)
- LOC121107539 (tudor and KH domain containing)
- TDRKH (tudor and KH domain containing)
